# PHF2 (PHD finger protein 2) (part 2 of 2)

Organism: Homo sapiens
Source: GTRD 20.06
Method: at least one ChIP-seq meta-cluster of the factor in the promoter, -1000 to +100 bp from the transcription start site

Bound genes, continued:
KANSL3 KARS1 KAT14 KAT2B KAT6B KAT7 KAT8 KATNAL1 KATNIP KBTBD11-OT1 KBTBD3 KBTBD6-DT KCMF1 KCNAB2 KCNG1 KCNIP2-AS1 KCNK6 KCTD1 KCTD10 KCTD11 KCTD13 KCTD2 KCTD21 KCTD21-AS1 KCTD5
KCTD7 KCTD9 KDELR2 KDM1A KDM1B KDM2A KDM3A KDM4A KDM4C KDM4D KDM5A KDM5B KDM5C KDM6A KDM6B KDM7A-DT KDM8 KDSR KDSR-DT KEAP1 KGD4 KHDC1 KHDC1-AS1 KHDC4 KHDRBS1
KHNYN KHSRP KIAA0319L KIAA0513 KIAA0825 KIAA1143 KIAA1191 KIAA1328 KIAA1958 KIAA2013 KIF11 KIF13A KIF13B KIF15 KIF1B KIF20B KIF21A KIF22 KIF23-AS1 KIF2C KIF3A KIF5B KIF9 KIFBP KIFC1
KIN KLC2 KLC3 KLC4 KLF13 KLF16 KLF4 KLF6 KLF7 KLHDC10 KLHDC2 KLHDC3 KLHDC4 KLHDC8B KLHL18 KLHL20 KLHL28 KLHL36 KLHL7 KLHL8 KLHL9 KLRG1 KMT2C KMT2D KMT5B
KNSTRN KNTC1 KPNA1 KPNA3 KPNA5 KPNB1 KPNB1-DT KRR1 KRT10 KRT10-AS1 KRT17 KRT6A KRT8 KSR1 KXD1 L3HYPDH L3MBTL3 LACC1 LACTB LACTB2-AS1 LAMC1 LAMTOR4 LARP1 LARP1B LARS2
LAS1L LASP1 LATS2 LCA5L LCDR LCOR LDAF1 LDB1 LDHA LDHB LDLR LDLRAD3 LEO1 LEPR LEPROT LETM1 LETMD1 LGALSL LGMN LGR4 LGR4-AS1 LHFPL6 LIFR LIFR-AS1 LIG1
LIG4 LIMA1 LIMD1 LIMK1 LIMK2 LIN37 LIN52 LIN54 LINC00240 LINC00467 LINC00471 LINC00629 LINC00652 LINC00662 LINC00665 LINC00680 LINC00847 LINC00881 LINC00886 LINC00910 LINC01003 LINC01116 LINC01117 LINC01126 LINC01134
LINC01336 LINC01359 LINC01431 LINC01535 LINC01558 LINC01562 LINC01569 LINC01572 LINC01635 LINC01703 LINC01778 LINC01816 LINC01844 LINC01852 LINC01962 LINC02166 LINC02614 LINC02777 LINC02901 LINC02987 LINC03009 LINC03011 LINC03014 LINC03052 LINC03065
LINC03100 LIPE LIPG LIPT2 LITATS1 LLGL2 LLPH LMAN1 LMAN2 LMBR1 LMBR1L LMLN LMNTD2 LMO4 LMO7 LMO7-AS1 LMTK2 LNCOC1 LNP1 LNPEP LNPK LNX2 LOC100287808 LOC100289230 LOC100505942
LOC100507053 LOC100507250 LOC100996660 LOC101926907 LOC101927609 LOC101927687 LOC101927702 LOC101927993 LOC101928053 LOC101929270 LOC101929609 LOC102723324 LOC105274304 LOC105369147 LOC105369885 LOC105370532 LOC105370792 LOC105370921 LOC105370947 LOC105371062 LOC105371083 LOC105372143 LOC105372165 LOC105372295 LOC105372430
LOC105372480 LOC105372705 LOC105373888 LOC105376060 LOC107985020 LOC107986277 LOC115308161 LOC124900193 LOC124900217 LOC124900275 LOC124900306 LOC124900339 LOC124900430 LOC124901355 LOC124901405 LOC124902280 LOC124902453 LOC124902769 LOC124903629 LOC124903667 LOC124903852 LOC124904039 LOC124904048 LOC124904154 LOC124904695
LOC124904890 LOC124904917 LOC124907725 LOH12CR2 LONP1 LONP2 LONRF1 LOX LOXL1 LOXL1-AS1 LPAR1 LPAR2 LPCAT3 LPIN2 LPXN LRATD1 LRATD2 LRCH1 LRCH3 LRCH4 LRFN4 LRIG2 LRIG2-DT LRIG3 LRIG3-DT
LRP1 LRP2BP LRP3 LRP6 LRP8 LRPAP1 LRPPRC LRRC1 LRRC14 LRRC20 LRRC27 LRRC28 LRRC37A3 LRRC37A5P LRRC37B LRRC40 LRRC41 LRRC42 LRRC46 LRRC47 LRRFIP1 LRRFIP2 LRSAM1 LRWD1 LSG1
LSM10 LSM14A LSM2 LSM3 LSM5 LSM6 LSM7 LSM8 LTAP1 LTBP2 LTBP4 LTBR LTV1 LUC7L LUC7L2 LUC7L3 LUZP1 LYAR LYPD5 LYPLA1 LYPLAL1 LYPLAL1-DT LYRM1 LYST M6PR
MACF1 MACIR MACO1 MACROD1 MAD2L1 MAD2L1BP MAD2L2 MADCAM1 MAEA MAF MAF1 MAFF MAGED1 MAGOHB MALAT1 MALT1 MALT1-AS1 MAML1 MAML2 MAML3 MAN1A1 MAN1B1 MAN2A1 MAN2C1 MANBA
MANF MAP1LC3B MAP1S MAP2K3 MAP2K4 MAP2K7 MAP3K1 MAP3K10 MAP3K13 MAP3K14 MAP3K3 MAP3K5 MAP3K8 MAP4K3 MAP4K3-DT MAP4K4 MAP7D1 MAPDA MAPK1 MAPK14 MAPK6 MAPK6-DT MAPK7 MAPKAP1 MAPKAPK5
MAPKAPK5-AS1 MAPRE2 MARCHF3 MARCHF5 MARCHF6 MARCHF7 MARF1 MARK4 MARS1 MARVELD1 MARVELD2 MAST2 MASTL MAT2A MAT2B MATCAP1 MATCAP2 MATR3 MAU2 MAVS MB21D2 MBD1 MBD4 MBD6 MBIP
MBLAC2 MBNL1 MBNL2 MBOAT2 MBOAT7 MBTD1 MBTPS1 MCAM MCAT MCCC1 MCCC2 MCEE MCL1 MCM2 MCM4 MCM6 MCM8 MCM8-AS1 MCMBP MCOLN1 MCPH1 MCPH1-DT MCRIP1 MCRS1 MCTP2
MCU MCUB MDC1 MDFIC MDH1 MDM2 MDN1 MDP1 ME2 MEAF6 MECR MED11 MED13 MED14 MED15 MED17 MED18 MED19 MED20 MED21 MED24 MED25 MED26 MED27 MED28
MED28-DT MED30 MED31 MED4 MED7 MEF2A MEF2D MEGF8 MEIS2 MELK MEMO1 MEPCE MESD METAP1 METRN METRNL METTL1 METTL15 METTL16 METTL17 METTL21A METTL23 METTL25 METTL2A METTL2B
METTL4 METTL5 METTL8 METTL9 MEX3C MFF-DT MFSD11 MFSD12 MFSD8 MGAT1 MGAT2 MGAT4A MGAT4B MGLL MGME1 MGMT MGRN1 MGST1 MGST2 MGST3 MIA3 MIB1 MIB2 MICA MICAL2
MICAL3 MICALL1 MICB MICOS13 MICU2 MID2 MIEN1 MIF MIGA1 MIGA2 MILIP MIMS2 MINDY2 MINDY2-DT MIOS MIPOL1 MIR1289-1 MIR141 MIR152 MIR17HG MIR181A2HG MIR191 MIR1915 MIR1915HG MIR193B
MIR200C MIR22HG MIR3124 MIR3181 MIR345 MIR3613 MIR3661 MIR3678 MIR3684 MIR378A MIR378D2HG MIR3912 MIR3913-1 MIR3936HG MIR425 MIR4434 MIR4449 MIR4453HG MIR4470 MIR4479 MIR4482 MIR4512 MIR4522 MIR4665 MIR4727
MIR4733 MIR4733HG MIR4757 MIR4795 MIR5188 MIR548AL MIR574 MIR6090 MIR615 MIR638 MIR6508 MIR6790 MIR760 MIR7845 MIR933 MIS12 MIS18BP1 MISFA MIX23 MKI67 MKLN1-AS MKNK1 MKNK2 MKRN2 MLEC
MLF1 MLF1-DT MLF2 MLLT10 MLLT3 MLLT6 MLST8 MMD MMP24OS MMS19 MMS22L MN1 MNAT1 MND1 MNMIP1 MOB1B MOB3A MOB3C MOCS1 MOCS2 MOCS2-DT MOCS3 MON1B MORF4L2 MORN1
MORN5 MOSPD1 MOSPD2 MPC1 MPC2 MPHOSPH10 MPHOSPH6 MPHOSPH8 MPHOSPH9 MPI MPLKIP MPND MPP1 MPP3 MPPE1 MPST MPV17 MPV17L2 MRC2 MRFAP1 MRFAP1L1 MRGBP MRI1 MRM2 MRM3
MRNIP MRNIP-DT MROH1 MROH8 MRPL10 MRPL12 MRPL15 MRPL16 MRPL17 MRPL2 MRPL20 MRPL20-AS1 MRPL21 MRPL22 MRPL24 MRPL32 MRPL33 MRPL35 MRPL36 MRPL37 MRPL39 MRPL40 MRPL42 MRPL46 MRPL48
MRPL49 MRPL51 MRPL52 MRPL53 MRPL57 MRPL58 MRPS11 MRPS12 MRPS17 MRPS18B MRPS18C MRPS21 MRPS23 MRPS24 MRPS27 MRPS28 MRPS30 MRPS30-DT MRPS31 MRPS31P5 MRPS33 MRPS34 MRPS5 MRPS6 MRPS7
MRPS9-AS2 MRTFA MRTFB MRTO4 MSANTD2 MSANTD2-AS1 MSANTD3 MSH3 MSH6 MSI2 MSL1 MSL2 MSL3P1 MSMO1 MST1 MST1R MSTO1 MT2A MTA2 MTA3 MTARC2 MTCL1 MTDH MTERF1 MTERF2
MTERF3 MTERF4 MTF1 MTF2 MTFMT MTFR1L MTG2 MTHFD1 MTHFD2L MTHFS MTHFSD MTIF3 MTMR11 MTMR2 MTMR3 MTMR9 MTMR9LP MTNAP1 MTREX MTRF1 MTRF1L MTRFR MTRR MTTP MTURN
MTX2 MUL1 MUS81 MUTYH MVD MXD4 MXRA7 MYBBP1A MYBL1 MYCBP MYCBP2 MYCBP2-AS1 MYH9-DT MYL12A MYL6 MYL6B MYL6B-AS1 MYLIP MYO10 MYO19 MYO1B MYO1E MYO9A MYO9B MYPOP
MZT1 MZT2A MZT2B NAA10 NAA15 NAA20 NAA25 NAA38 NAA50 NAA60 NAA80 NAAA NAB1 NABP1 NABP2 NACA NADK NADK2 NAGA NAGK NAIF1 NAMPT NAMPT-AS1 NANP NANS
NAP1L1 NAP1L4 NAPEPLD NAPRT NARF NARF-AS2 NARS1 NASP NAT10 NAV2 NAXE NBDY NBEAL1 NBN NBPF12 NBPF14 NBPF25P NBR1 NCAPD2 NCAPG NCAPG2 NCBP1 NCBP2 NCBP3 NCDN
NCK1 NCK1-DT NCK2 NCOA2 NCOA3 NCOA7 NCOR1 NCSTN NDE1 NDEL1 NDFIP2 NDFIP2-AS1 NDOR1 NDRG1 NDUFA12 NDUFA2 NDUFA3 NDUFA5 NDUFA6-DT NDUFA7 NDUFAB1 NDUFAF1 NDUFAF3 NDUFAF6 NDUFAF7
NDUFAF8 NDUFB1 NDUFB2 NDUFB3 NDUFB8 NDUFC1 NDUFC2 NDUFC2-KCTD14 NDUFS1 NDUFS6 NDUFS7 NDUFS8 NDUFV1-DT NDUFV2 NEBL NECAB3 NECTIN1 NECTIN2 NECTIN3 NEDD4 NEDD4L NEDD8 NEDD8-MDP1 NEIL3 NEK1
NEK11 NEK4 NEK7 NELFA NELFB NELFCD NELFE NEMP2 NEMP2-DT NEU3 NEURL2 NEURL4 NEXN NF2 NFATC2IP NFATC3 NFIA NFIC NFIL3 NFKB1 NFKBIA NFKBID NFKBIZ NFRKB NFS1
NFU1 NFYB NFYC NGLY1 NGRN NHEJ1 NHLRC1 NHLRC3 NHSL1 NHSL3 NIBAN2 NICN1 NID2 NIN NINJ1 NIP7 NIPA1 NIPAL1 NIPSNAP3A NIT1 NKAPD1 NKD1 NKILA NKIRAS1 NKIRAS2
NKRF NKTR NLGN2 NLK NLRC5 NMD3 NME3 NMRAL1 NMRK1 NMT1 NMT2 NOA1 NOAZFP NOB1 NOC2L NOD1 NOL10 NOL11 NOL3 NOL4L NOL6 NOL7 NOL8 NOLC1 NOM1
NOP10 NOP16 NOP53 NOP56 NOP9 NOS1AP NOSIP NOX5 NPAT NPC2 NPHP3 NPHP3-ACAD11 NPHP3-AS1 NPIPB2 NPM1 NPNT NPW NQO2 NQO2-AS1 NR2C2 NR2C2AP NR2F6 NR4A2 NRAV NRBP2
NREP NRF1 NRP1 NRP2 NSA2 NSD2 NSD3 NSDHL NSFL1C NSL1 NSMCE1 NSMCE1-DT NSMCE2 NSMCE4A NSMF NSRP1 NSUN2 NSUN4 NSUN5 NSUN6 NT5C3B NT5DC2 NT5E NTAQ1 NTMT1
NTPCR NUBP1 NUBPL NUCB1 NUCB2 NUCLEOLIN NUDC NUDCD1 NUDCD2 NUDT1 NUDT16 NUDT16-DT NUDT16L1 NUDT21 NUDT22 NUDT5 NUDT6 NUP107 NUP153 NUP155 NUP160 NUP188 NUP214 NUP35 NUP37
NUP42 NUP43 NUP50 NUP50-DT NUP54 NUP85 NUP88 NUP93 NUSAP1 NUTM1 NXF1 NXN NXT2 OARD1 OAT OAZ1 OAZ2 OBI1 OCEL1 ODAD1 ODF2L ODR4 OFD1 OGA OGDH
OGFOD1 OGFOD2 OGFOD3 OGFRL1 OGT OIP5 OLA1 OPA1 OPHN1 OPN3 OPRL1 ORAI3 ORC2 ORC3 ORC5 ORC6 ORMDL1 ORMDL2 ORMDL3 OSBPL10 OSBPL3 OSBPL5 OSBPL6 OSBPL8 OSBPL9
OSCAR OSCP1 OSER1 OSER1-DT OSGEP OSMR OSR2 OST4 OSTF1 OTUB1 OTUD1 OTUD6B OXA1L OXA1L-DT OXLD1 OXNAD1 OXSM P2RY2 P3H1 P3H3 P4HA2 P4HB PA2G4 PABIR1 PABIR2
PABIR3 PABPC1 PABPC1L PABPC4 PACRG PACRGL PACS1 PACSIN2 PACSIN3 PAF1 PAFAH1B1 PAFAH1B2 PAK1 PAK1IP1 PALLD PALS1 PALS2 PAM16 PAN2 PANK1 PANK1-AS1 PANK2 PANX1 PAPOLA PAPSS1
PAPSS2 PAQR3 PAQR4 PARAIL PARD3B PARD6A PARD6B PARD6G PARG PARGP1 PARK7 PARL PARP1 PARP10 PARP16 PARP3 PARP4 PARP8 PARPBP PARVB PATL1-DT PATL2 PAXBP1-AS1 PAXIP1 PAXIP1-DT
PBRM1 PBX3 PCBD2 PCBP1 PCBP1-AS1 PCBP4 PCCA PCCB PCDH7 PCDH9 PCED1A PCF11 PCGF1 PCGF2 PCGF3 PCK2 PCLAF PCMT1 PCMTD1 PCMTD2 PCNA PCNT PCNX4-DT PCOLCE2 PCTP
PCYOX1 PCYOX1L PCYT1A PDAP1 PDCD11 PDCD2 PDCD2L PDCD4 PDCD5 PDCD6 PDE6D PDF PDGFB PDGFC PDHB PDIA3 PDIK1L PDK1 PDK3 PDLIM5 PDP1 PDXDC1 PDXDC2P PDXDC2P-NPIPB14P PDXK
PDXP-DT PEAK1 PEG10 PELI1 PELO-AS1 PELP1 PELP1-DT PEMT PERP PEX10 PEX11A PEX11B PEX11G PEX12 PEX13 PEX14 PEX16 PEX19 PEX2 PEX26 PEX3 PEX5 PEX7 PFDN1 PFDN2
PFDN5 PFKFB2 PFKFB3 PFKL PFKM PFKP PFN2 PGAM1 PGAM5 PGBD1 PGBD4 PGD PGLS PGLS-DT PGM2 PGM2L1 PGM3 PGRMC2 PGS1 PHACTR4 PHAF1 PHB1 PHB2 PHF13 PHF19
PHF2 PHF20L1 PHF21A PHF23 PHF3 PHF5A PHF6 PHF7 PHIP PHKB PHLDA1 PHLDA1-AS1 PHOSPHO2 PHPT1 PHRF1 PHTF1 PHYH PI4KA PI4KB PIAS3 PIBF1 PICALM PIF1 PIGH PIGO
PIGO-AS1 PIGP PIGQ PIGT PIGU PIGW PIGX PIH1D2 PIK3CA PIK3CB PIK3CD-AS2 PIK3R1 PIK3R3 PIKFYVE PIMREG PINK1 PINX1 PIP4K2A PIP4K2B PIP4P2 PISD PITHD1 PITPNA PITPNA-AS1 PITPNC1
PITPNM1 PITPNM2 PIWIL4 PKD2 PKIA PKIB PKM PKMYT1 PKN2 PKP2 PKP3 PLA2G12A PLA2G15 PLA2G4E-AS1 PLAA PLAG1 PLAGL1 PLAGL2 PLAUR PLBD2 PLCB4 PLCG1 PLCG1-AS1 PLD2 PLD3
PLEC PLEKHA2 PLEKHA4 PLEKHA8 PLEKHA8P1 PLEKHG3 PLEKHG5 PLEKHJ1 PLEKHM2 PLIN3 PLK1 PLK2 PLK3 PLOD1 PLOD3 PLPBP PLPP1 PLPP5 PLRG1 PLS1 PLSCR3 PLSCR4 PLXNB2 PMEL PMPCA
PMS1 PMS2 PMS2P3 PMS2P4 PNCK PNISR PNKD PNN PNO1 PNP PNPLA2 PNPLA3 PNPLA6 PNPLA8 PNPT1 PNRC1 PNRC1-DT PNRC2 POC5 POFUT1 POGLUT2 POLA2 POLB POLD2 POLD3
POLDIP2 POLE POLE2 POLE4 POLG POLG-DT POLI POLK POLL POLM POLR1B POLR1C POLR1E POLR1H POLR1HASP POLR2B POLR2D POLR2E POLR2H POLR2K POLR2L POLR2M POLR3C POLR3D POLR3F
POLR3GL POLR3K POM121C POMGNT1 POMGNT2 POMK POMT2 PON2 POP1 POP5 POP7 POR PORCN POU6F1 PPA1 PPA2 PPARD PPAT PPCS PPFIA1 PPFIBP1 PPHLN1 PPIC PPIF PPIG
PPIH PPIL4 PPIL6 PPM1A PPM1D PPM1F PPM1G PPM1H PPM1K PPM1K-DT PPP1CB PPP1CC PPP1R10 PPP1R11 PPP1R12A PPP1R13B PPP1R13B-DT PPP1R13L PPP1R14B PPP1R14B-AS1 PPP1R2 PPP1R21 PPP1R35 PPP1R3C PPP1R3D
PPP1R42 PPP1R8 PPP1R9B PPP2CA PPP2R1A PPP2R1B PPP2R5A PPP2R5B PPP2R5D PPP2R5E PPP3CA PPP3CB-AS1 PPP3R1 PPP4R3A PPP5D1P PPP6C PPP6R1 PPP6R3 PPWD1 PRANCR PRC1 PRCP PRDM10 PRDM10-DT PRDM11
PRDM2 PRDM8 PRDX5 PRDX6 PREB PRELID1 PRELID3B PREP PRICKLE1 PRICKLE2 PRIM1 PRIMPOL PRKAB1 PRKAB1-AS1 PRKAR2A-AS1 PRKCA PRKCD PRKCE PRKCH PRKCH-AS1 PRKCQ PRKCQ-AS1 PRKDC PRKG1-AS1 PRMT1
PRMT2 PRMT2IP PRMT3 PRMT5 PRMT5-DT PRMT7 PRMT9 PRNP PROCA1 PROCR PROSER1 PROSER2 PRPF39-DT PRPF40A PRPF40B PRPF8 PRPS2 PRPSAP1 PRPSAP2 PRR13 PRR14L PRR16 PRR4 PRR5 PRR5L
PRR7 PRRC1 PRRC2A PRRG1 PRRG2 PRRT3-AS1 PSEN1 PSEN2 PSMA1 PSMA2 PSMA3 PSMA3-AS1 PSMA4 PSMA5 PSMA6 PSMA7 PSMB3 PSMB4 PSMB5 PSMB6 PSMB7 PSMB8 PSMB9 PSMC1 PSMC2
PSMC4 PSMC5 PSMC6 PSMD11 PSMD12 PSMD13 PSMD14 PSMD14-DT PSMD4 PSMD7 PSMD8 PSME1 PSME2 PSME3 PSME3IP1 PSME4 PSMG1 PSMG2 PSMG3 PSMG3-AS1 PSPH PSTK PSTPIP2 PTAR1 PTBP1
PTBP3 PTCD1 PTCD2 PTCD3 PTCH1 PTDSS1 PTDSS2 PTGER2 PTGER4 PTGES2 PTGES2-DT PTGES3L PTGES3L-AARSD1 PTGFR PTGFRN PTGR2 PTGS1 PTK2B PTK7 PTP4A1 PTP4A2 PTPA PTPDC1 PTPMT1 PTPN11
PTPN12 PTPN14 PTPN18 PTPN2 PTPN23-DT PTPN4 PTPRA PTPRB PTPRE PTPRK PTRH1 PTRH2 PTS PTTG1 PTTG1IP PUM1 PUM2 PURB PUS1 PUS10 PUS7L PUSL1 PWP1 PWWP2A PXK
PXMP2 PXN PXN-AS1 PYCR1 PYCR2 PYGB PYGL PYM1 PYROXD2 QARS1 QKI QPCTL QRICH1 QRSL1 QSER1 R3HCC1 RAB11A RAB11B RAB11B-AS1 RAB11FIP1 RAB11FIP2 RAB11FIP3 RAB11FIP5 RAB18 RAB20
RAB24 RAB25 RAB27B RAB29 RAB2A RAB30 RAB30-DT RAB33B RAB33B-AS1 RAB35 RAB35-AS1 RAB3IP RAB3IP-DT RAB4A-AS1 RAB5A RAB5IF RAB6A RAB7A RABAC1 RABEP1 RABEP2 RABEPK RABGAP1L-DT RABGGTB RABIF
RAD1 RAD17 RAD21 RAD21-AS1 RAD51B RAD54B RAD9A RAF1 RAG2 RAI14 RALA RALB RALBP1 RALGAPA2 RALGAPB RALGPS2 RALY RANBP1 RANBP10 RANBP2 RANBP3 RANBP3-DT RANBP9 RANGAP1 RANGRF
RAP1B RAP1GDS1 RAP2A RAP2B RAP2C RAP2C-AS1 RAPGEF6 RARS1 RARS2 RASA1 RASAL2 RASAL2-AS1 RASIP1 RASL11B RASSF1 RASSF4 RASSF7 RASSF8 RASSF8-AS1 RB1CC1 RBBP4 RBBP5 RBBP6 RBBP8 RBBP9
RBCK1 RBFA RBFOX2 RBIS RBL1 RBL2 RBM12 RBM12B RBM12B-DT RBM14 RBM14-RBM4 RBM17 RBM19 RBM22 RBM26 RBM26-AS1 RBM27 RBM33-DT RBM34 RBM38 RBM39 RBM42 RBM48 RBM4B RBM5
RBM6 RBMS1 RBMS3 RBMS3-AS3 RBMX2 RBX1 RC3H1-DT RCAN3 RCBTB2 RCC1 RCC1L RCE1 RCHY1 RCN1 RCN2 RCOR1 RCOR3 RDH11 RDM1 RDM1P5 RDX RECQL4 RECQL5 REEP4 REEP5
REL REL-DT RELL2 RELT RER1 RERE RESF1 REST RETREG2 RETREG3 RETSAT REV1 REX1BD REXO2 REXO4 REXO5 RFC2 RFC4 RFESD RFFL RFTN1 RFX1 RFXANK RGL1 RGL2
RGP1 RGS10 RGS19 RGS3 RGS9 RHBDD2 RHBDD3 RHEB RHOA RHOBTB1 RHOC RHOT1 RIC8A RICTOR RIDA RIMKLB RIN1 RIN3 RINT1 RIOK1 RIOK2 RIOK3 RIPK1 RIPOR1 RITA1
RLIG1 RMC1 RMDN1 RMDN3 RMI1 RMND1 RMND5B RMP24 RMRP RN7SK RN7SL525P RN7SL832P RNA5SP21 RNA5SP283 RNASEH2A RNASEH2B RNASEH2C RNASEK RNASEK-C17orf49 RND3 RNF10 RNF11 RNF111 RNF113A RNF115
RNF121 RNF126 RNF13 RNF14 RNF141 RNF144B RNF145 RNF166 RNF167 RNF187 RNF19A RNF19B RNF2 RNF216 RNF216P1 RNF217 RNF220 RNF227 RNF24 RNF25 RNF31 RNF32 RNF32-DT RNF34 RNF38
RNF4 RNF40 RNF41 RNF43 RNF6 RNF7 RNF8 RNFT1 RNFT1-DT RNFT2 RNGTT RNH1 RNPS1 RNU12 RNU4-2 RNU6-1 RNU6-2 RNU6-92P RNU7-27P RO60 ROBO1 ROBO3 ROCK1 ROCK2 ROMO1
ROR1 RORA-AS1 RPA3 RPAIN RPAP2 RPAP3 RPF1 RPF2 RPGRIP1L RPL10 RPL10A RPL11 RPL13 RPL13A RPL14 RPL15 RPL17 RPL17-C18orf32 RPL18 RPL18A RPL19 RPL21 RPL21P122 RPL23 RPL23AP5
RPL24 RPL26 RPL26L1 RPL26L1-AS1 RPL27 RPL27A RPL28 RPL29 RPL3 RPL31 RPL32 RPL34 RPL34-DT RPL35 RPL35A RPL36 RPL36A RPL36AL RPL37 RPL37A RPL37A-DT RPL39 RPL39L RPL4 RPL5
RPL6 RPL7 RPL7L1 RPL8 RPLP0 RPLP1 RPLP2 RPN2 RPRD2 RPS10 RPS11 RPS13 RPS14 RPS15A RPS16 RPS17 RPS18 RPS19 RPS19BP1 RPS2 RPS20 RPS23 RPS25 RPS27L RPS28
RPS29 RPS3 RPS4X RPS6 RPS6KA2 RPS6KA4 RPS6KB1 RPS6KB2 RPS7 RPS8 RPS9 RPSAP31 RPTOR RPUSD2 RPUSD3 RRAGC RRAGC-DT RRAS2 RRBP1 RRM2 RRM2B RRN3 RRN3P1 RRP1 RRP12
RRP15 RRP36 RRP8 RRS1-DT RSF1 RSL1D1 RSPH3 RSPRY1 RSRC1 RSRC2 RSRP1 RTCA RTF1 RTF2 RTKN RTL10 RTL8C RTN4 RTN4IP1 RTN4R RUBCN RUFY1 RUFY2 RUSC1 RUSC1-AS1
RUSF1 RUSF1-DT RUVBL2 RWDD1 RWDD2A RWDD2B RWDD4 RXRA RXRB S100A10 S100PBP SACK1D SACK1G SAE1 SAFB SAFB2 SAMD13 SAMD8 SAMHD1 SAMTOR SANBR SAP18 SAP30 SAP30-DT SAP30BP
SAP30L SAP30L-AS1 SAR1B SARAF SARNP SARS1 SARS2 SART3 SAT1 SAT1-DT SAT2 SATB2 SAXO1 SAYSD1 SBDSP1 SBF1 SBNO1 SBNO1-AS1 SC5D SCAF4 SCAF8 SCAI SCAMP1 SCAMP1-AS1 SCAMP2
SCAND1 SCAP SCARA3 SCARNA13 SCARNA17 SCD5 SCLT1 SCO1 SCO2 SCOC SCP2 SCRN2 SCYL2 SDAD1P1 SDCBP SDCBP2 SDE2 SDF2L1 SDHA SDHAF2 SDHC SDHD SDR39U1 SDSL SEC11C
SEC13 SEC14L1 SEC14L2 SEC23A SEC23A-AS1 SEC23B SEC23IP SEC24B SEC24C SEC61A1 SEC61A2 SEC61B SEC61G SEC61G-DT SEC63 SEH1L SELENOI SELENOT SELENOW SEMA3C SEMA3F SEMA4B SEMA4C SEMA6C SENP5
SENP7 SEPHS1 SEPSECS SEPTIN1 SEPTIN10 SEPTIN2 SEPTIN7 SEPTIN7P9 SERAC1 SERBP1 SERGEF SERINC4 SERINC5 SERP1 SERPINA1 SERPINB8 SERPINE2 SERPINH1 SERTAD2 SERTAD3 SESN1 SET SETBP1 SETBP1-DT SETD3
SETD4 SETD5 SETD9 SETX SF3A1 SF3A2 SF3B2 SFMBT1 SFR1 SFXN5 SGCE SGF29 SGK1 SGK3 SGMS1 SGO2 SGPL1 SGPP1 SGSM2 SGTA SH2B1 SH2D7 SH3BGR SH3BGRL3 SH3BP5
SH3BP5L SH3GL1 SH3GLB2 SH3PXD2B SH3RF1 SH3YL1 SHBG SHC1 SHC4 SHISA4 SHISA5 SHLD2 SHLD3 SHMT2 SHPK SHPRH SHQ1 SHROOM3 SIAH1 SIAH2 SIGMAR1 SIK3 SIL1 SIN3A SIN3B
SIPA1L1 SIRT1 SIRT3 SIRT5 SIRT6 SIRT7 SIVA1 SIX4 SIX5 SKA3 SKAP2 SKIC2 SKIC3 SKIC8 SKIDA1 SKP1 SLC10A3 SLC10A7 SLC11A2 SLC12A2 SLC12A2-DT SLC12A4 SLC12A6 SLC12A9 SLC15A4
SLC16A1 SLC16A13 SLC17A5 SLC1A4 SLC22A4 SLC22A5 SLC24A1 SLC25A1 SLC25A11 SLC25A12 SLC25A16 SLC25A17 SLC25A19 SLC25A21 SLC25A26 SLC25A28 SLC25A29 SLC25A3 SLC25A32 SLC25A35 SLC25A37 SLC25A39 SLC25A42 SLC25A46 SLC25A5
SLC25A5-AS1 SLC25A6 SLC26A6 SLC27A6 SLC28A2-AS1 SLC29A1 SLC2A1 SLC2A1-DT SLC2A11 SLC2A6 SLC2A8 SLC30A1 SLC30A4 SLC30A5 SLC30A9 SLC31A1 SLC31A2 SLC33A1 SLC35A1 SLC35A3 SLC35B3 SLC35E1 SLC35F5 SLC35F6 SLC35G1
SLC35H1 SLC36A1 SLC36A4 SLC37A3 SLC37A4 SLC38A1 SLC38A10 SLC38A2 SLC38A4-AS1 SLC38A7 SLC38A9 SLC39A1 SLC39A11 SLC39A13 SLC39A14 SLC39A6 SLC39A9 SLC3A2 SLC41A1 SLC41A3 SLC41A3-AS1 SLC43A1 SLC45A4 SLC46A1 SLC4A11
SLC4A1AP SLC4A2 SLC4A7 SLC4A8 SLC50A1 SLC52A2 SLC5A3 SLC60A2-DT SLC61A1 SLC66A1 SLC66A2 SLC66A3 SLC67A2 SLC6A15 SLC6A6 SLC6A8 SLC71A1 SLC71A3P SLC75A1 SLC7A6 SLC7A6OS SLC7A7 SLC8B1 SLC9A1 SLC9A3-OT1
SLC9D1 SLCO3A1 SLF1 SLFN12 SLIRP SLIRP-OT1 SLIT2 SLMAP SLU7 SMAD1 SMAD2 SMAD4 SMAD5 SMAD7 SMAGP SMAP2 SMARCA2 SMARCA4 SMARCB1 SMARCC1 SMARCD1 SMARCE1 SMC2 SMC4 SMC5
SMC6 SMCHD1 SMCR8 SMG1 SMG1P1 SMG1P3 SMG1P5 SMG5 SMG6 SMG7 SMG7-AS1 SMIM10L1 SMIM12 SMIM13 SMIM2-AS1 SMIM20 SMIM7 SMNDC1 SMOX SMPD2 SMPD4 SMPDL3B SMS SMTN SMUG1
SMURF1 SMURF2 SMYD4 SNAI3-AS1 SNAP23 SNAP29 SNAPC2 SNAPC5 SNAPIN SNCA SNF8 SNHG1 SNHG10 SNHG12 SNHG16 SNHG17 SNHG21 SNHG29 SNHG3 SNHG32 SNHG5 SNHG8 SNORA13 SNORA14B SNORA16A
SNORA21 SNORA24 SNORA24B SNORA26 SNORA44 SNORA61 SNORA78 SNORA7A SNORA84 SNORD12B SNORD15A SNORD22 SNORD25 SNORD26 SNORD27 SNORD28 SNORD30 SNORD43 SNORD45C SNORD46 SNORD48 SNORD49A SNORD50B SNORD54 SNORD55
SNORD58A SNORD58B SNORD59A SNORD84 SNRNP200 SNRNP25 SNRPB SNRPC SNRPD2 SNRPD3 SNRPG SNTB2 SNU13 SNUPN SNURF SNX15 SNX16 SNX18 SNX2 SNX21 SNX24 SNX25 SNX27 SNX29 SNX3
SNX5 SNX6 SNX7 SOAT1 SOCS1 SOCS2 SOCS3-DT SOCS4 SOCS7 SOD2 SON SORBS2 SORBS3 SORL1 SOS1 SOWAHC SOX13 SOX2-OT SOX9-AS1 SP2 SP3 SP4 SPA17 SPACA5 SPACA6
SPAG16 SPAG4 SPAG9 SPAST SPATA1 SPATA13 SPATA17 SPATA33 SPATA4 SPATA7 SPATS2 SPC25 SPCS1 SPCS2 SPDL1 SPECC1L SPECC1L-ADORA2A SPEN SPEN-AS1 SPG21 SPHK1 SPHK2 SPIN1 SPIN3 SPINT2
SPIRE1 SPNS1 SPOPL SPOUT1 SPPL2A SPPL2B SPRED1 SPRING1 SPRTN SPRY4 SPTAN1 SPTBN1 SPTBN4 SPTLC1 SPTLC3 SPTY2D1 SQSTM1 SRC SRD5A3 SRD5A3-AS1 SREBF1 SREK1 SREK1IP1 SRGAP1 SRGAP3
SRI SRP14 SRP14-DT SRP19 SRP54 SRP68 SRPRA SRPRB SRR SRRM1 SRRM2 SRRM2-AS1 SRSF1 SRSF10 SRSF2 SRSF3 SRSF5 SRSF6 SRSF7 SS18 SS18L2 SSB SSBP3 SSC4D SSH1
SSH2 SSH3 SSR3 SSR4P1 SSRP1 SSU72 ST20-MTHFS ST3GAL3 ST3GAL4 ST3GAL5 ST6GALNAC4 ST7L STAC STAG1-DT STAG2 STAG3L4 STAG3L5P STAM STAM-DT STAM2 STARD10 STARD3 STARD3NL STARD4 STARD5
STARD7 STAT1 STAT2 STAT3 STAT4-AS1 STAU2 STIL STIM1 STIM1-AS1 STIM2 STIM2-AS1 STIP1 STK11 STK11IP STK16 STK17B STK25 STK26 STK32C STK35 STK36 STK38L STMN3 STN1 STOM
STOML1 STOML2 STON2 STOX2 STPG2 STRADA STRADB STRAP STRIP2 STRN STRN3 STT3A STT3A-AS1 STT3B STUB1 STUB1-DT STX10 STX7 STXBP1 STXBP5-AS1 STYX SUB1 SUCLG1 SUCLG2 SUCLG2-DT
SUCO SUFU SUGCT SUGP1 SUGT1 SUGT1-DT SULT6B1 SUMO1 SUMO2 SUN1 SUN2 SUOX SUPT3H SUPT4H1 SUPT5H SUPT7L SURF1 SURF2 SURF6 SUV39H2 SUZ12 SVIL SVIL-AS1 SVIP SWI5
SWT1 SYAP1 SYF2 SYK SYMPK SYNCRIP SYNE2 SYNGR4 SYNJ1 SYNPO SYNRG SYS1 SYS1-DBNDD2 SYT1 SYVN1 SZRD1 TAB2 TACC1 TACC3 TADA2A TAF1 TAF10 TAF11 TAF12 TAF13
TAF15 TAF1B TAF1C TAF1D TAF4 TAF6 TAF8 TAF9 TAFA2 TAFAZZIN TAGAP-AS1 TANC1 TANGO6 TANK TAOK1 TAOK2 TAOK3 TAP1 TAPBP TARBP1 TARS2 TASP1 TATDN1 TATDN2 TATDN3
TAX1BP1 TAX1BP1-AS1 TAX1BP3 TBC1D10B TBC1D13 TBC1D14 TBC1D17 TBC1D2 TBC1D22A TBC1D22B TBC1D23 TBC1D24 TBC1D25 TBC1D30 TBC1D5 TBCCD1 TBCK TBK1 TBL2 TBL3 TBX3 TBXAS1 TCAF1 TCAIM TCEA2
TCEANC2 TCF25 TCP11L1 TCTA TCTN1 TDG TDP1 TDRD3 TDRKH-AS1 TDRP TEAD1 TEAD2 TECPR1 TECR TEDC1 TEDC2 TEFM TEN1 TEN1-CDK3 TENM4 TENT2 TENT4A TENT5A TEP1 TEPSIN
TERF2 TET2 TEX2 TEX30 TEX9 TFAP2A TFAP2C TFB1M TFB2M TFEB TGFB1I1 TGFBI TGFBRAP1 TGIF2 TGIF2-RAB5IF TGOLN2 TGS1 THADA THAP4 THAP6 THAP7 THAP8 THAP9 THBS4 THEM6
THOC1 THOC3 THOC5 THOP1 THRB THSD1 THUMPD3 THUMPD3-AS1 THYN1 TIA1 TIAL1 TICAM1 TIFA TIGD5 TIMM10B TIMM17A TIMM23 TIMM23B TIMM44 TIMM50 TIMM8B TIMMDC1 TIMP1 TINF2 TIPARP
TIPIN TIRAP TJP1 TJP2 TK1 TK2 TKT TLE1 TLE5 TLK1 TLK2 TLN2 TLNRD1 TM2D1 TM2D2 TM2D3 TM4SF1-AS1 TM4SF19-AS1 TM7SF3 TM9SF1 TM9SF2 TM9SF3 TM9SF4 TMA7 TMBIM1
TMBIM4 TMBIM6 TMCC1 TMCC1-DT TMCO1 TMCO6 TMED4 TMED5 TMED9 TMEM106C TMEM11 TMEM116 TMEM117 TMEM120B TMEM123 TMEM123-DT TMEM126A TMEM126B TMEM127 TMEM129 TMEM134 TMEM135 TMEM138 TMEM143 TMEM147
TMEM147-AS1 TMEM14B TMEM14B-DT TMEM161A TMEM161B TMEM161B-DT TMEM164 TMEM165 TMEM17 TMEM170A TMEM175 TMEM177 TMEM179B TMEM18 TMEM182 TMEM184B TMEM185B TMEM186 TMEM198 TMEM198B TMEM209 TMEM217 TMEM218 TMEM219 TMEM222
TMEM223 TMEM231 TMEM232 TMEM234 TMEM238 TMEM243 TMEM250 TMEM254 TMEM256 TMEM259 TMEM263 TMEM263-DT TMEM267 TMEM30A-DT TMEM33 TMEM38A TMEM39A TMEM39B TMEM44 TMEM45A TMEM50B TMEM59 TMEM60 TMEM62 TMEM68
TMEM69 TMEM79 TMEM87A TMEM9 TMEM91 TMEM9B TMPPE TMSB15B TMTC1 TMTC2 TMTC4 TMUB1 TMUB2 TMX2 TMX2-CTNND1 TNFAIP1 TNFAIP3 TNFAIP8 TNFRSF10A TNFRSF10A-DT TNFRSF10B-AS1 TNFRSF11A TNFRSF12A TNFRSF14 TNFRSF1A
TNFSF10 TNIP1 TNIP2 TNK1 TNNC2 TNPO1 TNPO3 TNRC18 TNRC6A TNRC6C TNS2 TNS2-AS1 TOB1-AS1 TOE1 TOGARAM1 TOMM22 TOMM5 TOMM6 TOMM70 TONSL TOP2B TOP3A TOPORS TOR1A TOR1AIP1
TOR1B TP53I3 TP53INP1 TPBG TPCN1 TPD52 TPD52L1 TPD52L2 TPGS1 TPGS2 TPI1 TPI1P2 TPM1 TPM3 TPM4 TPMT TPPP TPRA1 TPRN TPST1 TPT1 TRA2B TRABD2B TRADD TRAF2
TRAF3IP2 TRAF4 TRAM1 TRAM2-AS1 TRAP1 TRAPPC11 TRAPPC13 TRAPPC14 TRAPPC2 TRAPPC2L TRAPPC3 TRAPPC4 TRAPPC5 TRAPPC6A TRAPPC6B TRDMT1 TRERF1 TRHDE TRIAP1 TRIB2 TRIB3 TRIM11 TRIM13 TRIM16 TRIM23
TRIM24 TRIM25 TRIM26 TRIM27 TRIM28 TRIM3 TRIM33 TRIM35 TRIM36 TRIM37 TRIM47 TRIM52 TRIM56 TRIM59 TRIM65 TRIM69 TRIO TRIOBP TRIP10 TRIP11 TRIP12 TRIP13 TRIP4 TRIP6 TRIQK
TRIR TRMO TRMT1 TRMT112 TRMT2A TRMT6 TRMT61A TRMU TRNAU1AP TRNP1 TRNT1 TROAP TRPC1 TRPM3 TRPM4 TRPT1 TRUB1 TRUB2 TSC22D1 TSC22D3 TSC22D4 TSEN15 TSEN2 TSEN34 TSGA10
TSHZ1 TSLIG1 TSNAX TSNAX-DT TSNAXIP1 TSPAN17 TSPAN2 TSPAN4 TSPAN5 TSPAN9 TSPO TSPYL2 TSR1 TSR3 TSSC4 TSSK3 TST TSTD2 TSTD3 TTC12 TTC12-DT TTC14 TTC14-DT TTC16 TTC17
TTC21A TTC21B TTC23 TTC3 TTC32 TTC38 TTLL11 TTLL4 TTLL9 TTYH3 TUBA1A TUBA1B TUBA1C TUBA4A TUBA4B TUBB3 TUBB6 TUBD1 TUBG1 TUBG2 TUBGCP3 TUBGCP4 TUBGCP6 TUFM TUFT1
TUG1 TUSC2 TUT1 TUT7 TVP23B TVP23C TVP23C-CDRT4 TWF1 TWIST1 TWIST2 TWSG1 TWSG1-DT TXN TXN2 TXNDC11 TXNDC12 TXNDC5 TXNL1 TXNL4A TXNL4B TXNRD2 TYK2 TYW3 TZMP1 U2SURP
U2SURP-AS1 U47924.1 UAP1 UBA1 UBA2 UBA3 UBA5 UBA52 UBA6-DT UBAC2 UBALD2 UBAP1 UBAP2 UBAP2L UBC UBE2C UBE2D2 UBE2D3 UBE2D4 UBE2E1 UBE2E3 UBE2G1 UBE2G2 UBE2H UBE2I
UBE2K UBE2L5 UBE2L6 UBE2M UBE2N UBE2O UBE2Q2 UBE2R2 UBE2S UBE2V1 UBE2W UBE2Z UBE3B UBE3C UBE3D UBE4B UBL4A UBL7 UBL7-DT UBN1 UBN2 UBP1 UBQLN1 UBQLN1-AS1 UBQLN2
UBR1 UBR3 UBR7 UBTD1 UBTF UBXN2A UBXN4 UBXN8 UCHL3 UCHL5 UCKL1 UEVLD UFD1 UFD1-AS1 UFL1 UFSP1 UGCG UGDH UGDH-AS1 UGGT2 UGP2 UHRF2 UIMC1 ULBP3 ULK3
UMAD1 UMPS UNC119 UNC119B UNC13B UNC79 UNKL UPF3A UPK2 UQCC1 UQCC4 UQCC5 UQCC6 UQCR10 UQCR11 UQCRC2 UQCRFS1-DT UQCRQ URB1 URB2 URGCP URM1 UROS USB1 USF2
USO1 USP1 USP10 USP12 USP13 USP14 USP15 USP21 USP22 USP24 USP25 USP28 USP3-AS1 USP33 USP34 USP35 USP36 USP38 USP38-DT USP40 USP42 USP45 USP47 USP48 USP53
USP54 USP6NL USP7 USP8 USPL1 UTP15 UTP18 UTP3 UTP6 UVSSA UXS1 VAC14 VAMP1 VAMP4 VAMP7 VAMP8 VAPA VASH1 VAV2 VCF1 VCF2 VCP VDAC1 VDAC2 VDAC3
VDR VEZT VGLL3 VGLL4 VHL VIM VIM-AS1 VIPAS39 VIRMA-DT VKORC1 VKORC1L1 VMA12 VMA21 VMA22 VMP1 VPS11 VPS13A-AS1 VPS13B VPS13B-DT VPS26A VPS26B VPS26C VPS33A VPS33B-DT VPS35
VPS36 VPS37A VPS52 VPS53 VPS54 VPS8 VRK2 VRK3 VRTN VSIG10 VSIR VWA8 VWA8-AS1 WAC WAS WASF3 WASHC2A WASHC4 WASL WBP1 WBP11 WBP2 WDCP WDFY2 WDFY3
WDFY3-AS2 WDHD1 WDPCP WDR1 WDR11 WDR11-DT WDR12 WDR20 WDR24 WDR27 WDR31 WDR35 WDR37 WDR41 WDR43 WDR44 WDR45 WDR47 WDR5 WDR53 WDR54 WDR55 WDR5B-DT WDR6 WDR62
WDR73 WDR74 WDR75 WDR81 WDR82 WDR89 WDR93 WDSUB1 WEE1 WFDC3 WFS1 WLS WNT10A WNT5A WRAP53 WSB1 WSB2 WTAP WWC2-AS2 WWC3 WWOX WWP1-AS1 WWTR1 WWTR1-AS1 XBP1
XKR9 XNDC1N XPA XPNPEP3 XPO1 XPO5 XPOT XRCC3 XRCC4 XRCC6 XRN2 XRRA1 XXYLT1 XYLT2 YAE1 YAE1-DT YAF2 YAP1 YAP1-DT YARS1 YBX1 YBX3 YEATS2 YIF1A YIPF3
YIPF4 YIPF6 YIPF7 YME1L1 YOD1 YTHDF2 YTHDF3 YWHAE YWHAZ YY1 YY1AP1 Y_RNA Z93241.1 Z93930.2 Z94721.1 Z95114.4 ZBED11 ZBED3 ZBED3-AS1 ZBED4 ZBED5 ZBED5-AS1 ZBED8 ZBTB14 ZBTB16
ZBTB18 ZBTB21 ZBTB26 ZBTB35 ZBTB37 ZBTB4 ZBTB41 ZBTB44 ZBTB44-DT ZBTB45 ZBTB49 ZBTB5 ZC2HC1A ZC2HC1C ZC3H12C ZC3H6 ZC3H7A ZCCHC10 ZCCHC14 ZCCHC2 ZCCHC24 ZCCHC4 ZCCHC7 ZCCHC8 ZCCHC9
ZCRB1 ZCWPW1 ZCWPW2 ZDHHC12 ZDHHC13 ZDHHC14 ZDHHC16 ZDHHC2 ZDHHC20 ZDHHC24 ZDHHC4 ZDHHC5 ZDHHC7 ZEB1 ZEB1-AS1 ZEB2 ZEB2-AS1 ZER1 ZFAND1 ZFAND2A ZFAND2A-DT ZFAND2B ZFAND3 ZFAND5 ZFAND6
ZFC3H1 ZFHX3-AS1 ZFP1 ZFP30 ZFP36 ZFP36L1 ZFP36L2 ZFP64 ZFP91 ZFPL1 ZFR ZFTA ZFYVE16 ZFYVE19 ZFYVE21 ZFYVE27 ZHX1 ZHX1-C8orf76 ZHX3 ZIC2 ZKSCAN1 ZKSCAN2 ZKSCAN2-DT ZKSCAN4 ZKSCAN8
ZMAT3 ZMAT5 ZMIZ1 ZMIZ2 ZMPSTE24 ZMYM2 ZMYM4 ZMYM5 ZMYND12 ZMYND19 ZNF106 ZNF112 ZNF138 ZNF14 ZNF140 ZNF143 ZNF143-AS1 ZNF148 ZNF16 ZNF174 ZNF18 ZNF180 ZNF181 ZNF182 ZNF189
ZNF2 ZNF200 ZNF207 ZNF212 ZNF213 ZNF213-AS1 ZNF217 ZNF224 ZNF225-AS1 ZNF227 ZNF23 ZNF230-DT ZNF234 ZNF236 ZNF248 ZNF25-DT ZNF252P ZNF252P-AS1 ZNF254 ZNF26 ZNF263 ZNF264 ZNF266 ZNF271P ZNF276
ZNF277 ZNF281 ZNF282 ZNF283 ZNF286A ZNF286B ZNF302 ZNF304 ZNF318 ZNF319 ZNF320 ZNF324B ZNF329 ZNF337-AS1 ZNF33B ZNF341-AS1 ZNF343 ZNF345 ZNF346 ZNF354B ZNF362 ZNF367 ZNF384 ZNF394 ZNF408
ZNF414 ZNF420 ZNF426 ZNF426-DT ZNF431 ZNF436 ZNF436-AS1 ZNF443 ZNF449 ZNF45 ZNF470 ZNF470-DT ZNF473 ZNF48 ZNF484 ZNF487 ZNF488 ZNF496 ZNF497 ZNF500 ZNF503-AS2 ZNF507 ZNF514 ZNF516 ZNF516-AS1
ZNF516-DT ZNF519 ZNF524 ZNF527 ZNF529 ZNF529-AS1 ZNF532 ZNF543 ZNF544 ZNF546 ZNF554 ZNF557 ZNF565 ZNF568 ZNF569 ZNF570 ZNF573 ZNF574 ZNF580 ZNF584 ZNF585A ZNF592 ZNF593 ZNF594 ZNF594-DT
ZNF598 ZNF613 ZNF615 ZNF619 ZNF622 ZNF627 ZNF629 ZNF638 ZNF646 ZNF654 ZNF664 ZNF668 ZNF670 ZNF670-ZNF695 ZNF672 ZNF675 ZNF684 ZNF689 ZNF691 ZNF691-DT ZNF692 ZNF696 ZNF697 ZNF699 ZNF7
ZNF701 ZNF706 ZNF708 ZNF71 ZNF718 ZNF721 ZNF74 ZNF749 ZNF75D ZNF764 ZNF767P ZNF768 ZNF77 ZNF770 ZNF771 ZNF773 ZNF775 ZNF778 ZNF780A ZNF782 ZNF783 ZNF785 ZNF786 ZNF79 ZNF790
ZNF799 ZNF8 ZNF8-ERVK3-1 ZNF805 ZNF808 ZNF821 ZNF829 ZNF83 ZNF830 ZNF837 ZNF84-DT ZNF845 ZNF85 ZNF852 ZNF860 ZNF875 ZNF91 ZNFX1 ZNHIT1 ZNRF3 ZRANB3 ZSCAN12 ZSCAN22 ZSCAN26 ZSCAN29
ZSCAN30 ZSCAN32 ZSWIM1 ZSWIM3 ZSWIM8 ZW10 ZXDC ZYG11B ZZEF1
